# EHBP1L1

Organism: Homo sapiens
Source: Harmonizome dataset Pathway Commons Protein-Protein Interactions
Set type: interacting protein
Association: protein-protein associations from low-throughput or high-throughput protein-protein interaction data
Measurement: association by data aggregation

EH domain binding protein 1-like 1.  (NCBI Entrez Gene Database, 254102)

Genes (10):
- ANKRD40 (ankyrin repeat domain 40)
- COPS2 (COP9 signalosome subunit 2)
- HNRNPR (heterogeneous nuclear ribonucleoprotein R)
- MTA2 (metastasis associated 1 family member 2)
- POLR2A (RNA polymerase II subunit A)
- POLR2C (RNA polymerase II subunit C)
- PPP4R1 (protein phosphatase 4 regulatory subunit 1)
- SPTAN1 (spectrin alpha, non-erythrocytic 1)
- TFG (trafficking from ER to golgi regulator)
- UBC (ubiquitin C)

Link: http://www.ncbi.nlm.nih.gov/gene/254102
